# acetylcholine receptor activity

Organism: Danio rerio
Source: ZFIN single-gene phenotypes, by affected structure or process
Aspect: molecular function

Combining with an acetylcholine receptor ligand and transmitting the signal from one side of the membrane to the other to initiate a change in cell activity.

Genes whose perturbation gives this phenotype (2):
- hspg2 (heparan sulfate proteoglycan 2): (disrupted) WT + MO1-hspg2 ZDB-PUB-080429-1
- chrna1 (cholinergic receptor nicotinic alpha 1 subunit): (physiological state) chrna1<dtbn12/+> ZDB-PUB-120608-4; (increased duration) chrna1<dtbn12/+> ZDB-PUB-120608-4; (physiological state) chrna1<dtbn12/dtbn12> ZDB-PUB-120608-4

Identifier: GO:0015464
Parent terms: is a transmembrane signaling receptor activity; is a postsynaptic neurotransmitter receptor activity
